Organism: Gallus gallus
Source: miEAA, miRBase Seed family mature

microRNAs (1):
- gga-miR-1725

microRNA set: AUGAUAU
